# normal phosphatidylinositol-4,5-bisphosphate level in plasma membrane

Organism: Schizosaccharomyces pombe
Source: PomBase single-locus phenotype annotations

A cell phenotype observed in the vegetative growth phase of the life cycle in which the amount of phosphatidylinositol-4,5-bisphosphate measured in the plasma membrane is normal (i.e. indistinguishable from wild type).

Genes whose perturbation gives this phenotype (2):
- lsb6 (1-phosphatidylinositol 4-kinase Lsb6): lsb6delta (deletion, microscopy) PMID:37815455
- opy1 (protein opy1): opy1delta (deletion, microscopy) PMID:29975157

Identifier: FYPO:0006627
Synonyms: normal 1-phosphatidyl-1D-myo-inositol 4,5-bisphosphate level in plasma membrane; normal phosphatidylinositol-4,5-bisphosphate level in cell membrane; normal phosphatidylinositol-4,5-bisphosphate level in plasma membrane during vegetative growth; normal plasma membrane phosphatidylinositol-4,5-bisphosphate level; normal plasma membrane PI(4,5)P2 level
Parent terms: is a normal cellular phosphatidylinositol level
